Gene list: PMC2194763__F5
Species: Homo sapiens
Database: Harmonizome dataset PFOCR Pathway Figure Associations 2023
Description: Cell cycle pathway diagram obtained from GenMAPP (Gene Map Annotator and Pathway Profiler, Gladstone Institutes, University of San Francisco, San Francisco, CA [38] (Pathway Figure Optical Character Recognition, )
Study: PMC2194763
Link: https://pfocr.wikipathways.org/figures/PMC2194763__F5.html
Set type: pathway

Genes (62):
ABL1, ATM, ATR, BUB1, BUB1B, BUB3, CCNA1, CCNA2, CCNB1, CCNB2, CCNB3, CCND2, CCNE1, CCNE2, CCNH, CDC14A, CDC20, CDC25B, CDC25C, CDC6, CDC7, CDH1, CDK2, CDKN1B, CHEK1,
CHEK2, E2F1, E2F2, E2F3, E2F4, E2F6, EP300, ESPL1, GSK3B, HDAC1, HDAC3, HDAC4, HDAC8, MAD2L1, MAD2L2, MCM2, MCM3, MCM4, MCM6, MCM7, MPEG1, PCNA, PKMYT1, PLK1, PRKDC,
PTTG1, RB1, RBL1, SKP2, SMAD3, SMAD4, TBC1D8, TFDP1, TGFB1, TP53, UBE2F, YWHAG
